# Very-Long-Chain Acyl-CoA Dehydrogenase Deficiency (VLCAD)

Organism: Rattus norvegicus
Source: SMPDB, Enrichment Map gene sets
Note: members projected from human orthologs

Genes (14):
- Hadha (hydroxyacyl-CoA dehydrogenase trifunctional multienzyme complex subunit alpha)
- Hadhb (hydroxyacyl-CoA dehydrogenase trifunctional multienzyme complex subunit beta)
- Acaa2 (acetyl-CoA acyltransferase 2)
- Acat1 (acetyl-CoA acetyltransferase 1)
- Acadm (acyl-CoA dehydrogenase medium chain)
- Acads (acyl-CoA dehydrogenase short chain)
- Acsl1 (acyl-CoA synthetase long-chain family member 1)
- Acadl (acyl-CoA dehydrogenase, long chain)
- Gcdh (glutaryl-CoA dehydrogenase)
- Acadsb (acyl-CoA dehydrogenase, short/branched chain)
- Echs1 (enoyl-CoA hydratase, short chain 1)
- Acadvl (acyl-CoA dehydrogenase, very long chain)
- Cpt2 (carnitine palmitoyltransferase 2)
- Cpt1a (carnitine palmitoyltransferase 1A)

Identifier: SMP0000540
